Gene set: Keratolytic winter erythema
Species: Homo sapiens
Database: Enrichr library Rare Diseases AutoRIF Gene Lists
Set type: genes associated with a disease
Resource: https://amp.pharm.mssm.edu/geneshot/

Genes (9):
- BLK (BLK proto-oncogene, Src family tyrosine kinase)
- CHIA (chitinase acidic)
- CTSB (cathepsin B)
- FDFT1 (farnesyl-diphosphate farnesyltransferase 1)
- FECH (ferrochelatase)
- G6PD (glucose-6-phosphate dehydrogenase)
- HEYL (hes related family bHLH transcription factor with YRPW motif like)
- MTMR8 (myotubularin related protein 8)
- NEIL2 (nei like DNA glycosylase 2)
